Organism: Gallus gallus
Source: Gene Ontology annotations
Aspect: molecular function
Evidence codes: IBA biological aspect of ancestor; IEA electronic annotation

Genes annotated directly (4):
- ACSS1B (acyl-CoA synthetase short chain family member 1B): enables, IEA
- ACSS3 (acyl-CoA synthetase short chain family member 3): enables, IEA; IBA
- ACSS1A (acyl-CoA synthetase short chain family member 1A): enables, IEA
- ACSS2 (acyl-CoA synthetase short chain family member 2): enables, IEA

GO term: propionate-CoA ligase activity
Catalysis of the reaction: ATP + propanoate + CoA = AMP + diphosphate + propanoyl-CoA.
Identifier: GO:0050218
Parent terms: is a short-chain fatty acid-CoA ligase activity
